# Flutamide

Organism: Homo sapiens
Source: Harmonizome dataset DrugBank Drug Targets
Set type: drug
Association: protein-drug associations by manual literature curation
Measurement: association by literature curation

A (trifluoromethyl)benzene that has formula C11H11F3N2O3. (Chemical Entities of Biological Interest Ontology, CHEBI_5132)

Genes (7):
AHR AR CYP1A1 CYP1A2 CYP1B1 CYP2C19 CYP3A5

Link: http://www.drugbank.ca/drugs/DB00499
